Organism: Homo sapiens
Source: GTRD 20.06 (part 3 of 6)
Method: at least one ChIP-seq meta-cluster of the factor in the promoter, -1000 to +100 bp from the transcription start site

Bound genes, continued:
ENSG00000241754 ENSG00000241788 ENSG00000241825 ENSG00000241947 ENSG00000241991 ENSG00000242154 ENSG00000242195 ENSG00000242242 ENSG00000242262 ENSG00000242267 ENSG00000242272 ENSG00000242293 ENSG00000242365 ENSG00000242390 ENSG00000242440 ENSG00000242444 ENSG00000242507 ENSG00000242598 ENSG00000242602 ENSG00000242686 ENSG00000242687 ENSG00000242727 ENSG00000242756 ENSG00000242759 ENSG00000243024
ENSG00000243044 ENSG00000243058 ENSG00000243116 ENSG00000243167 ENSG00000243193 ENSG00000243243 ENSG00000243287 ENSG00000243347 ENSG00000243491 ENSG00000243501 ENSG00000243518 ENSG00000243531 ENSG00000243705 ENSG00000243766 ENSG00000243792 ENSG00000243915 ENSG00000243993 ENSG00000243995 ENSG00000244036 ENSG00000244153 ENSG00000244239 ENSG00000244265 ENSG00000244301 ENSG00000244493 ENSG00000244513
ENSG00000244541 ENSG00000244556 ENSG00000244619 ENSG00000244627 ENSG00000244642 ENSG00000244723 ENSG00000244743 ENSG00000244879 ENSG00000244932 ENSG00000245281 ENSG00000245322 ENSG00000245330 ENSG00000245468 ENSG00000245526 ENSG00000245552 ENSG00000245694 ENSG00000245750 ENSG00000245904 ENSG00000245958 ENSG00000246250 ENSG00000246263 ENSG00000246316 ENSG00000246334 ENSG00000246627 ENSG00000246898
ENSG00000247134 ENSG00000247199 ENSG00000247324 ENSG00000247735 ENSG00000248101 ENSG00000248114 ENSG00000248121 ENSG00000248127 ENSG00000248159 ENSG00000248161 ENSG00000248184 ENSG00000248227 ENSG00000248235 ENSG00000248236 ENSG00000248275 ENSG00000248278 ENSG00000248283 ENSG00000248293 ENSG00000248320 ENSG00000248503 ENSG00000248577 ENSG00000248587 ENSG00000248668 ENSG00000248727 ENSG00000248807
ENSG00000248873 ENSG00000248924 ENSG00000248926 ENSG00000248928 ENSG00000248949 ENSG00000248969 ENSG00000248996 ENSG00000249069 ENSG00000249085 ENSG00000249216 ENSG00000249237 ENSG00000249286 ENSG00000249307 ENSG00000249330 ENSG00000249332 ENSG00000249368 ENSG00000249406 ENSG00000249423 ENSG00000249427 ENSG00000249485 ENSG00000249516 ENSG00000249519 ENSG00000249600 ENSG00000249650 ENSG00000249673
ENSG00000249743 ENSG00000249745 ENSG00000249768 ENSG00000249773 ENSG00000249829 ENSG00000249843 ENSG00000249846 ENSG00000249920 ENSG00000249930 ENSG00000249943 ENSG00000249947 ENSG00000249973 ENSG00000250017 ENSG00000250031 ENSG00000250045 ENSG00000250048 ENSG00000250049 ENSG00000250068 ENSG00000250191 ENSG00000250222 ENSG00000250253 ENSG00000250290 ENSG00000250299 ENSG00000250309 ENSG00000250339
ENSG00000250348 ENSG00000250349 ENSG00000250362 ENSG00000250400 ENSG00000250432 ENSG00000250458 ENSG00000250508 ENSG00000250516 ENSG00000250519 ENSG00000250522 ENSG00000250529 ENSG00000250568 ENSG00000250622 ENSG00000250629 ENSG00000250634 ENSG00000250646 ENSG00000250651 ENSG00000250721 ENSG00000250725 ENSG00000250860 ENSG00000250906 ENSG00000250910 ENSG00000250938 ENSG00000250942 ENSG00000251015
ENSG00000251066 ENSG00000251108 ENSG00000251131 ENSG00000251137 ENSG00000251196 ENSG00000251204 ENSG00000251209 ENSG00000251235 ENSG00000251276 ENSG00000251298 ENSG00000251301 ENSG00000251325 ENSG00000251366 ENSG00000251396 ENSG00000251433 ENSG00000251445 ENSG00000251464 ENSG00000251516 ENSG00000251529 ENSG00000251548 ENSG00000251549 ENSG00000251553 ENSG00000251583 ENSG00000251635 ENSG00000251675
ENSG00000251680 ENSG00000251682 ENSG00000251802 ENSG00000251838 ENSG00000252139 ENSG00000252192 ENSG00000252211 ENSG00000253049 ENSG00000253086 ENSG00000253173 ENSG00000253182 ENSG00000253196 ENSG00000253218 ENSG00000253228 ENSG00000253271 ENSG00000253273 ENSG00000253299 ENSG00000253320 ENSG00000253335 ENSG00000253338 ENSG00000253348 ENSG00000253364 ENSG00000253370 ENSG00000253379 ENSG00000253382
ENSG00000253385 ENSG00000253390 ENSG00000253396 ENSG00000253429 ENSG00000253434 ENSG00000253438 ENSG00000253477 ENSG00000253496 ENSG00000253516 ENSG00000253552 ENSG00000253603 ENSG00000253623 ENSG00000253630 ENSG00000253633 ENSG00000253650 ENSG00000253666 ENSG00000253669 ENSG00000253695 ENSG00000253707 ENSG00000253720 ENSG00000253771 ENSG00000253779 ENSG00000253823 ENSG00000253852 ENSG00000253874
ENSG00000253882 ENSG00000253889 ENSG00000253893 ENSG00000253899 ENSG00000253907 ENSG00000253912 ENSG00000253915 ENSG00000253917 ENSG00000253945 ENSG00000253968 ENSG00000253975 ENSG00000253980 ENSG00000253981 ENSG00000253991 ENSG00000253993 ENSG00000254002 ENSG00000254042 ENSG00000254061 ENSG00000254086 ENSG00000254140 ENSG00000254190 ENSG00000254244 ENSG00000254246 ENSG00000254272 ENSG00000254275
ENSG00000254279 ENSG00000254294 ENSG00000254310 ENSG00000254352 ENSG00000254363 ENSG00000254367 ENSG00000254450 ENSG00000254457 ENSG00000254483 ENSG00000254509 ENSG00000254552 ENSG00000254553 ENSG00000254554 ENSG00000254601 ENSG00000254607 ENSG00000254610 ENSG00000254616 ENSG00000254635 ENSG00000254673 ENSG00000254680 ENSG00000254699 ENSG00000254732 ENSG00000254762 ENSG00000254774 ENSG00000254798
ENSG00000254800 ENSG00000254811 ENSG00000254860 ENSG00000254906 ENSG00000254929 ENSG00000254944 ENSG00000254949 ENSG00000255003 ENSG00000255027 ENSG00000255063 ENSG00000255073 ENSG00000255093 ENSG00000255104 ENSG00000255110 ENSG00000255121 ENSG00000255139 ENSG00000255141 ENSG00000255144 ENSG00000255145 ENSG00000255159 ENSG00000255166 ENSG00000255169 ENSG00000255198 ENSG00000255220 ENSG00000255232
ENSG00000255234 ENSG00000255283 ENSG00000255292 ENSG00000255308 ENSG00000255315 ENSG00000255327 ENSG00000255339 ENSG00000255361 ENSG00000255365 ENSG00000255368 ENSG00000255379 ENSG00000255397 ENSG00000255401 ENSG00000255427 ENSG00000255432 ENSG00000255507 ENSG00000255513 ENSG00000255517 ENSG00000255546 ENSG00000255568 ENSG00000255581 ENSG00000255663 ENSG00000255700 ENSG00000255730 ENSG00000255749
ENSG00000255780 ENSG00000255835 ENSG00000255864 ENSG00000255875 ENSG00000255921 ENSG00000255966 ENSG00000255992 ENSG00000256077 ENSG00000256083 ENSG00000256100 ENSG00000256128 ENSG00000256176 ENSG00000256206 ENSG00000256222 ENSG00000256293 ENSG00000256311 ENSG00000256407 ENSG00000256464 ENSG00000256566 ENSG00000256589 ENSG00000256591 ENSG00000256594 ENSG00000256627 ENSG00000256632 ENSG00000256646
ENSG00000256704 ENSG00000256708 ENSG00000256825 ENSG00000256835 ENSG00000256861 ENSG00000256902 ENSG00000256966 ENSG00000257043 ENSG00000257052 ENSG00000257062 ENSG00000257097 ENSG00000257114 ENSG00000257139 ENSG00000257155 ENSG00000257159 ENSG00000257228 ENSG00000257275 ENSG00000257288 ENSG00000257302 ENSG00000257303 ENSG00000257319 ENSG00000257342 ENSG00000257343 ENSG00000257411 ENSG00000257464
ENSG00000257477 ENSG00000257488 ENSG00000257489 ENSG00000257512 ENSG00000257513 ENSG00000257520 ENSG00000257531 ENSG00000257564 ENSG00000257582 ENSG00000257599 ENSG00000257668 ENSG00000257683 ENSG00000257767 ENSG00000257802 ENSG00000257808 ENSG00000257818 ENSG00000257848 ENSG00000257865 ENSG00000257921 ENSG00000258017 ENSG00000258052 ENSG00000258082 ENSG00000258101 ENSG00000258184 ENSG00000258186
ENSG00000258210 ENSG00000258256 ENSG00000258284 ENSG00000258285 ENSG00000258311 ENSG00000258325 ENSG00000258359 ENSG00000258376 ENSG00000258384 ENSG00000258392 ENSG00000258411 ENSG00000258425 ENSG00000258446 ENSG00000258465 ENSG00000258476 ENSG00000258491 ENSG00000258503 ENSG00000258504 ENSG00000258529 ENSG00000258531 ENSG00000258537 ENSG00000258539 ENSG00000258566 ENSG00000258568 ENSG00000258581
ENSG00000258590 ENSG00000258620 ENSG00000258633 ENSG00000258665 ENSG00000258668 ENSG00000258675 ENSG00000258685 ENSG00000258734 ENSG00000258739 ENSG00000258754 ENSG00000258777 ENSG00000258785 ENSG00000258790 ENSG00000258829 ENSG00000258851 ENSG00000258854 ENSG00000258876 ENSG00000258881 ENSG00000258895 ENSG00000258924 ENSG00000258935 ENSG00000258955 ENSG00000258956 ENSG00000258959 ENSG00000258964
ENSG00000258981 ENSG00000258995 ENSG00000258998 ENSG00000259003 ENSG00000259023 ENSG00000259054 ENSG00000259060 ENSG00000259066 ENSG00000259088 ENSG00000259115 ENSG00000259132 ENSG00000259155 ENSG00000259164 ENSG00000259171 ENSG00000259180 ENSG00000259208 ENSG00000259215 ENSG00000259231 ENSG00000259251 ENSG00000259257 ENSG00000259258 ENSG00000259286 ENSG00000259316 ENSG00000259320 ENSG00000259340
ENSG00000259347 ENSG00000259349 ENSG00000259370 ENSG00000259372 ENSG00000259375 ENSG00000259380 ENSG00000259389 ENSG00000259397 ENSG00000259424 ENSG00000259433 ENSG00000259464 ENSG00000259467 ENSG00000259474 ENSG00000259512 ENSG00000259513 ENSG00000259522 ENSG00000259564 ENSG00000259586 ENSG00000259615 ENSG00000259641 ENSG00000259642 ENSG00000259676 ENSG00000259695 ENSG00000259702 ENSG00000259703
ENSG00000259709 ENSG00000259734 ENSG00000259775 ENSG00000259827 ENSG00000259844 ENSG00000259867 ENSG00000259897 ENSG00000259925 ENSG00000259943 ENSG00000259950 ENSG00000259953 ENSG00000259970 ENSG00000259984 ENSG00000260005 ENSG00000260018 ENSG00000260081 ENSG00000260093 ENSG00000260101 ENSG00000260170 ENSG00000260173 ENSG00000260209 ENSG00000260213 ENSG00000260233 ENSG00000260265 ENSG00000260274
ENSG00000260290 ENSG00000260328 ENSG00000260338 ENSG00000260342 ENSG00000260352 ENSG00000260430 ENSG00000260440 ENSG00000260445 ENSG00000260475 ENSG00000260490 ENSG00000260519 ENSG00000260522 ENSG00000260526 ENSG00000260571 ENSG00000260572 ENSG00000260602 ENSG00000260608 ENSG00000260641 ENSG00000260650 ENSG00000260714 ENSG00000260729 ENSG00000260735 ENSG00000260742 ENSG00000260747 ENSG00000260762
ENSG00000260769 ENSG00000260778 ENSG00000260806 ENSG00000260851 ENSG00000260861 ENSG00000260887 ENSG00000260899 ENSG00000260924 ENSG00000260927 ENSG00000260944 ENSG00000260992 ENSG00000261039 ENSG00000261071 ENSG00000261190 ENSG00000261215 ENSG00000261220 ENSG00000261226 ENSG00000261227 ENSG00000261242 ENSG00000261326 ENSG00000261427 ENSG00000261431 ENSG00000261459 ENSG00000261471 ENSG00000261485
ENSG00000261575 ENSG00000261582 ENSG00000261588 ENSG00000261595 ENSG00000261606 ENSG00000261647 ENSG00000261717 ENSG00000261864 ENSG00000261886 ENSG00000261965 ENSG00000261970 ENSG00000262001 ENSG00000262097 ENSG00000262147 ENSG00000262222 ENSG00000262262 ENSG00000262304 ENSG00000262470 ENSG00000262539 ENSG00000262561 ENSG00000262583 ENSG00000262587 ENSG00000262619 ENSG00000262633 ENSG00000262660
ENSG00000262772 ENSG00000262801 ENSG00000262810 ENSG00000262831 ENSG00000262879 ENSG00000262898 ENSG00000263013 ENSG00000263154 ENSG00000263252 ENSG00000263293 ENSG00000263307 ENSG00000263312 ENSG00000263396 ENSG00000263405 ENSG00000263460 ENSG00000263627 ENSG00000263788 ENSG00000263809 ENSG00000263829 ENSG00000263873 ENSG00000263884 ENSG00000263934 ENSG00000264057 ENSG00000264116 ENSG00000264187
ENSG00000264281 ENSG00000264300 ENSG00000264315 ENSG00000264345 ENSG00000264538 ENSG00000264564 ENSG00000264574 ENSG00000264575 ENSG00000264589 ENSG00000264630 ENSG00000264644 ENSG00000264697 ENSG00000264834 ENSG00000264845 ENSG00000264907 ENSG00000264914 ENSG00000264920 ENSG00000264970 ENSG00000265060 ENSG00000265179 ENSG00000265257 ENSG00000265316 ENSG00000265342 ENSG00000265698 ENSG00000265735
ENSG00000265798 ENSG00000265799 ENSG00000265815 ENSG00000265833 ENSG00000265907 ENSG00000265934 ENSG00000265936 ENSG00000266009 ENSG00000266079 ENSG00000266270 ENSG00000266288 ENSG00000266397 ENSG00000266470 ENSG00000266486 ENSG00000266520 ENSG00000266718 ENSG00000266736 ENSG00000266806 ENSG00000266820 ENSG00000266824 ENSG00000266844 ENSG00000266891 ENSG00000266904 ENSG00000266929 ENSG00000266943
ENSG00000266955 ENSG00000266969 ENSG00000266989 ENSG00000267001 ENSG00000267002 ENSG00000267022 ENSG00000267088 ENSG00000267102 ENSG00000267120 ENSG00000267140 ENSG00000267144 ENSG00000267184 ENSG00000267199 ENSG00000267239 ENSG00000267261 ENSG00000267268 ENSG00000267269 ENSG00000267278 ENSG00000267280 ENSG00000267282 ENSG00000267287 ENSG00000267321 ENSG00000267325 ENSG00000267340 ENSG00000267348
ENSG00000267360 ENSG00000267371 ENSG00000267375 ENSG00000267383 ENSG00000267395 ENSG00000267404 ENSG00000267409 ENSG00000267416 ENSG00000267446 ENSG00000267463 ENSG00000267471 ENSG00000267475 ENSG00000267519 ENSG00000267530 ENSG00000267552 ENSG00000267559 ENSG00000267561 ENSG00000267581 ENSG00000267623 ENSG00000267634 ENSG00000267642 ENSG00000267654 ENSG00000267662 ENSG00000267685 ENSG00000267699
ENSG00000267712 ENSG00000267737 ENSG00000267744 ENSG00000267745 ENSG00000267748 ENSG00000267750 ENSG00000267751 ENSG00000267760 ENSG00000267765 ENSG00000268061 ENSG00000268080 ENSG00000268107 ENSG00000268133 ENSG00000268163 ENSG00000268230 ENSG00000268266 ENSG00000268279 ENSG00000268361 ENSG00000268379 ENSG00000268455 ENSG00000268518 ENSG00000268543 ENSG00000268575 ENSG00000268582 ENSG00000268669
ENSG00000268750 ENSG00000268784 ENSG00000268889 ENSG00000268997 ENSG00000269014 ENSG00000269038 ENSG00000269054 ENSG00000269069 ENSG00000269107 ENSG00000269110 ENSG00000269172 ENSG00000269181 ENSG00000269516 ENSG00000269519 ENSG00000269533 ENSG00000269590 ENSG00000269637 ENSG00000269706 ENSG00000269749 ENSG00000269755 ENSG00000269811 ENSG00000269859 ENSG00000269921 ENSG00000269968 ENSG00000270008
ENSG00000270067 ENSG00000270084 ENSG00000270136 ENSG00000270177 ENSG00000270202 ENSG00000270244 ENSG00000270280 ENSG00000270316 ENSG00000270332 ENSG00000270409 ENSG00000270419 ENSG00000270427 ENSG00000270437 ENSG00000270477 ENSG00000270507 ENSG00000270532 ENSG00000270555 ENSG00000270558 ENSG00000270576 ENSG00000270604 ENSG00000270610 ENSG00000270612 ENSG00000270620 ENSG00000270627 ENSG00000270679
ENSG00000270682 ENSG00000270699 ENSG00000270714 ENSG00000270728 ENSG00000270729 ENSG00000270739 ENSG00000270775 ENSG00000270811 ENSG00000270815 ENSG00000270822 ENSG00000270866 ENSG00000270868 ENSG00000270954 ENSG00000270969 ENSG00000270977 ENSG00000270992 ENSG00000270993 ENSG00000270996 ENSG00000270997 ENSG00000271002 ENSG00000271013 ENSG00000271014 ENSG00000271040 ENSG00000271057 ENSG00000271072
ENSG00000271086 ENSG00000271099 ENSG00000271100 ENSG00000271113 ENSG00000271134 ENSG00000271235 ENSG00000271238 ENSG00000271240 ENSG00000271248 ENSG00000271267 ENSG00000271278 ENSG00000271340 ENSG00000271343 ENSG00000271349 ENSG00000271428 ENSG00000271483 ENSG00000271511 ENSG00000271536 ENSG00000271537 ENSG00000271538 ENSG00000271543 ENSG00000271558 ENSG00000271565 ENSG00000271618 ENSG00000271656
ENSG00000271666 ENSG00000271681 ENSG00000271707 ENSG00000271714 ENSG00000271749 ENSG00000271784 ENSG00000271853 ENSG00000271855 ENSG00000271880 ENSG00000271888 ENSG00000271918 ENSG00000271938 ENSG00000272081 ENSG00000272145 ENSG00000272162 ENSG00000272172 ENSG00000272192 ENSG00000272205 ENSG00000272259 ENSG00000272282 ENSG00000272356 ENSG00000272381 ENSG00000272384 ENSG00000272407 ENSG00000272410
ENSG00000272446 ENSG00000272524 ENSG00000272556 ENSG00000272617 ENSG00000272639 ENSG00000272647 ENSG00000272660 ENSG00000272662 ENSG00000272663 ENSG00000272677 ENSG00000272721 ENSG00000272741 ENSG00000272752 ENSG00000272772 ENSG00000272789 ENSG00000272815 ENSG00000272888 ENSG00000272894 ENSG00000272896 ENSG00000272931 ENSG00000272994 ENSG00000273047 ENSG00000273066 ENSG00000273084 ENSG00000273088
ENSG00000273106 ENSG00000273154 ENSG00000273184 ENSG00000273189 ENSG00000273217 ENSG00000273269 ENSG00000273291 ENSG00000273297 ENSG00000273299 ENSG00000273331 ENSG00000273345 ENSG00000273352 ENSG00000273389 ENSG00000273432 ENSG00000273484 ENSG00000273571 ENSG00000273612 ENSG00000273618 ENSG00000273637 ENSG00000273674 ENSG00000273721 ENSG00000273724 ENSG00000273851 ENSG00000273876 ENSG00000274051
ENSG00000274055 ENSG00000274116 ENSG00000274167 ENSG00000274259 ENSG00000274269 ENSG00000274317 ENSG00000274322 ENSG00000274328 ENSG00000274346 ENSG00000274356 ENSG00000274414 ENSG00000274420 ENSG00000274430 ENSG00000274446 ENSG00000274500 ENSG00000274579 ENSG00000274760 ENSG00000274769 ENSG00000274798 ENSG00000274820 ENSG00000274823 ENSG00000274934 ENSG00000275038 ENSG00000275198 ENSG00000275294
ENSG00000275359 ENSG00000275437 ENSG00000275461 ENSG00000275515 ENSG00000275646 ENSG00000275674 ENSG00000275688 ENSG00000275693 ENSG00000275756 ENSG00000275784 ENSG00000275945 ENSG00000275997 ENSG00000276067 ENSG00000276087 ENSG00000276302 ENSG00000276535 ENSG00000276609 ENSG00000276678 ENSG00000276680 ENSG00000276685 ENSG00000276730 ENSG00000276784 ENSG00000276805 ENSG00000276919 ENSG00000276972
ENSG00000277041 ENSG00000277072 ENSG00000277108 ENSG00000277112 ENSG00000277142 ENSG00000277227 ENSG00000277269 ENSG00000277320 ENSG00000277324 ENSG00000277465 ENSG00000277466 ENSG00000277492 ENSG00000277496 ENSG00000277524 ENSG00000277542 ENSG00000277544 ENSG00000277576 ENSG00000277583 ENSG00000277599 ENSG00000277782 ENSG00000277826 ENSG00000277831 ENSG00000277859 ENSG00000277922 ENSG00000278013
ENSG00000278026 ENSG00000278050 ENSG00000278055 ENSG00000278104 ENSG00000278106 ENSG00000278130 ENSG00000278144 ENSG00000278236 ENSG00000278292 ENSG00000278324 ENSG00000278382 ENSG00000278388 ENSG00000278400 ENSG00000278413 ENSG00000278454 ENSG00000278480 ENSG00000278484 ENSG00000278526 ENSG00000278572 ENSG00000278587 ENSG00000278593 ENSG00000278678 ENSG00000278708 ENSG00000278754 ENSG00000278773
ENSG00000278797 ENSG00000278861 ENSG00000278863 ENSG00000278881 ENSG00000278893 ENSG00000278896 ENSG00000278897 ENSG00000278934 ENSG00000278959 ENSG00000278966 ENSG00000278969 ENSG00000278977 ENSG00000278986 ENSG00000278990 ENSG00000278993 ENSG00000278994 ENSG00000278995 ENSG00000279010 ENSG00000279015 ENSG00000279017 ENSG00000279024 ENSG00000279043 ENSG00000279048 ENSG00000279054 ENSG00000279063
ENSG00000279066 ENSG00000279067 ENSG00000279068 ENSG00000279114 ENSG00000279117 ENSG00000279122 ENSG00000279135 ENSG00000279142 ENSG00000279143 ENSG00000279154 ENSG00000279155 ENSG00000279164 ENSG00000279179 ENSG00000279183 ENSG00000279190 ENSG00000279196 ENSG00000279199 ENSG00000279200 ENSG00000279202 ENSG00000279204 ENSG00000279212 ENSG00000279227 ENSG00000279237 ENSG00000279251 ENSG00000279253
ENSG00000279255 ENSG00000279257 ENSG00000279259 ENSG00000279273 ENSG00000279282 ENSG00000279286 ENSG00000279294 ENSG00000279306 ENSG00000279310 ENSG00000279311 ENSG00000279320 ENSG00000279324 ENSG00000279339 ENSG00000279340 ENSG00000279354 ENSG00000279362 ENSG00000279363 ENSG00000279366 ENSG00000279378 ENSG00000279387 ENSG00000279393 ENSG00000279404 ENSG00000279414 ENSG00000279421 ENSG00000279423
ENSG00000279472 ENSG00000279484 ENSG00000279485 ENSG00000279511 ENSG00000279530 ENSG00000279567 ENSG00000279584 ENSG00000279601 ENSG00000279602 ENSG00000279625 ENSG00000279628 ENSG00000279632 ENSG00000279635 ENSG00000279653 ENSG00000279655 ENSG00000279660 ENSG00000279672 ENSG00000279681 ENSG00000279692 ENSG00000279708 ENSG00000279742 ENSG00000279758 ENSG00000279768 ENSG00000279785 ENSG00000279805
ENSG00000279821 ENSG00000279827 ENSG00000279850 ENSG00000279859 ENSG00000279865 ENSG00000279876 ENSG00000279879 ENSG00000279906 ENSG00000279907 ENSG00000279918 ENSG00000279925 ENSG00000279931 ENSG00000279937 ENSG00000279939 ENSG00000279951 ENSG00000279957 ENSG00000279962 ENSG00000279971 ENSG00000279986 ENSG00000279992 ENSG00000280004 ENSG00000280032 ENSG00000280050 ENSG00000280070 ENSG00000280086
ENSG00000280088 ENSG00000280106 ENSG00000280110 ENSG00000280130 ENSG00000280132 ENSG00000280153 ENSG00000280155 ENSG00000280160 ENSG00000280161 ENSG00000280163 ENSG00000280183 ENSG00000280186 ENSG00000280188 ENSG00000280205 ENSG00000280212 ENSG00000280214 ENSG00000280220 ENSG00000280221 ENSG00000280233 ENSG00000280247 ENSG00000280254 ENSG00000280265 ENSG00000280281 ENSG00000280302 ENSG00000280303
ENSG00000280309 ENSG00000280312 ENSG00000280323 ENSG00000280326 ENSG00000280331 ENSG00000280332 ENSG00000280335 ENSG00000280351 ENSG00000280353 ENSG00000280362 ENSG00000280387 ENSG00000280390 ENSG00000280403 ENSG00000280406 ENSG00000280431 ENSG00000280440 ENSG00000280453 ENSG00000280560 ENSG00000280571 ENSG00000280607 ENSG00000280665 ENSG00000280671 ENSG00000280734 ENSG00000280744 ENSG00000280755
ENSG00000280890 ENSG00000280893 ENSG00000280987 ENSG00000281010 ENSG00000281039 ENSG00000281162 ENSG00000281167 ENSG00000281182 ENSG00000281227 ENSG00000281311 ENSG00000281332 ENSG00000281348 ENSG00000281501 ENSG00000281548 ENSG00000281635 ENSG00000281655 ENSG00000281656 ENSG00000281676 ENSG00000281808 ENSG00000281974 ENSG00000282097 ENSG00000282218 ENSG00000282278 ENSG00000282413 ENSG00000282527
ENSG00000282682 ENSG00000282732 ENSG00000282742 ENSG00000282836 ENSG00000282842 ENSG00000282870 ENSG00000282897 ENSG00000282978 ENSG00000282988 ENSG00000282995 ENSG00000282996 ENSG00000283040 ENSG00000283084 ENSG00000283108 ENSG00000283142 ENSG00000283143 ENSG00000283182 ENSG00000283189 ENSG00000283196 ENSG00000283201 ENSG00000283220 ENSG00000283224 ENSG00000283228 ENSG00000283234 ENSG00000283253
ENSG00000283256 ENSG00000283270 ENSG00000283316 ENSG00000283321 ENSG00000283342 ENSG00000283445 ENSG00000283452 ENSG00000283511 ENSG00000283515 ENSG00000283528 ENSG00000283535 ENSG00000283549 ENSG00000283554 ENSG00000283563 ENSG00000283580 ENSG00000283617 ENSG00000283619 ENSG00000283627 ENSG00000283635 ENSG00000283659 ENTPD1 ENTPD1-AS1 ENTPD2 ENTPD4 ENTR1
ENY2 EOLA1-DT EOLA2 EOLA2-DT EOMES EP300 EP400P1 EPAS1 EPB41 EPB41L1 EPB41L2 EPB41L3 EPB41L4A EPB41L4B EPC1 EPC1-AS1 EPC2 EPCIP EPCIP-AS1 EPDR1 EPGN EPHA1 EPHA10 EPHA3 EPHA4
EPHA5 EPHA5-AS1 EPHA7 EPHB1 EPHB3 EPHB4 EPHX2 EPHX4 EPM2A EPM2A-DT EPM2AIP1 EPN1 EPN2 EPN3 EPOR EPRS1 EPS15 EPS15L1 EPS8 EPS8L1 EPS8L3 EPX ERAL1 ERAP1 ERAP2
ERBB2 ERBB3 ERBB4 ERBIN ERC1 ERC2 ERCC1 ERCC2 ERCC3 ERCC4 ERCC5 ERCC6 ERCC6L2 ERCC6L2-AS1 ERCC8 ERF ERFE ERG ERGIC1 ERGIC2 ERGIC3 ERH ERI1 ERI2 ERI3
ERICH1 ERICH2 ERICH3 ERLEC1 ERLIN1 ERLIN2 ERMAP ERMARD ERMN ERN1 ERO1A ERP27 ERP29 ERP44 ERRFI1 ERV3-1 ERVK3-1 ESCO1 ESCO2 ESD ESF1 ESPL1 ESPN ESPNL ESR1
ESRP1 ESRP2 ESRRA ESRRB ESRRG ESYT1 ESYT2 ESYT3 ETAA1 ETF1 ETFB ETFBKMT ETFDH ETFRF1 ETHE1 ETNK2 ETS1-AS1 ETS2 ETV1 ETV2 ETV3 ETV4 ETV5 ETV6 EVA1B
EVA1CP1 EVC2 EVI5 EVI5L EVL EVPL EWSR1 EXO1 EXO5 EXOC1 EXOC1L EXOC4 EXOC5 EXOC6B EXOC7 EXOC8 EXOSC3 EXOSC4 EXOSC5 EXOSC6 EXOSC8 EXOSC9 EXPH5 EXT1 EXT2
EXTL1 EXTL2 EXTL3 EXTL3-AS1 EYA1 EYA2 EYA2-AS1 EYA4 EZH1 EZR EZR-AS1 F11-AS1 F2RL2 F3 F8 FAABTP FAAH FAAP100 FAAP20 FABP3 FABP5P3 FABP5P5 FABP6 FADS1 FADS2
FADS3 FAF1 FAF2 FAHD1 FAIM2 FALEC FAM110A FAM110B FAM111A FAM111A-DT FAM111B FAM114A1 FAM117A FAM117B FAM120A FAM120AOS FAM120B FAM124A FAM124B FAM131A FAM131B-AS2 FAM131C2P FAM133B FAM133GP FAM135A
FAM135A-AS1 FAM138B FAM13A FAM13B FAM13C FAM149B1 FAM151B FAM161A FAM161B FAM162A FAM163A FAM163B FAM168A FAM168B FAM169A FAM169BP FAM171B FAM174A FAM174A-DT FAM174B FAM174C FAM185A FAM186A FAM187A FAM193A
FAM193B FAM204A FAM209A FAM20A FAM20B FAM217B FAM219B FAM220A FAM221A FAM221B FAM222A-AS1 FAM222B FAM227A FAM227B FAM228A FAM228B FAM229A FAM229B FAM234A FAM238A FAM240A FAM240B FAM240C FAM25A FAM25EP
FAM27C FAM30A FAM32A FAM3A FAM3C FAM41C FAM47E FAM50A FAM50B FAM66B FAM66C FAM76AP1 FAM76B FAM81A FAM86B1 FAM86B3P FAM86C1P FAM86DP FAM86EP FAM86KP FAM86MP FAM88B FAM9B FAN1 FANCA
FANCD2 FANCF FANCI FANCL FANCM FANK1 FAP FAR2 FAR2-AS1 FARP1 FARP2 FASN FASTKD1 FASTKD2 FASTKD3 FASTKD4 FASTKD5 FAT1 FAT3 FAT4 FAU FAXDC2 FBF1 FBL FBLIM1
FBLN1 FBLN2 FBN1 FBN2 FBN3 FBP2P1 FBRS FBXL13 FBXL15 FBXL17 FBXL18 FBXL19 FBXL3 FBXL4 FBXL5 FBXL6 FBXL7 FBXO15 FBXO16 FBXO17 FBXO21 FBXO22 FBXO24 FBXO25 FBXO27
FBXO28 FBXO3 FBXO30 FBXO31 FBXO34 FBXO34-AS1 FBXO36 FBXO38 FBXO41 FBXO48 FBXO5 FBXO7 FBXO8 FBXW10B FBXW11 FBXW2 FBXW4 FBXW5 FBXW7 FBXW8 FBXW9 FCF1 FCGR1BP FCGR2A FCGR3A
FCGRT FCHO1 FCHO2 FCHSD2 FCMR FCRLA FCSK FDFT1 FDPS FDPSP3 FDX1 FDXACB1 FDXR FEM1AP3 FEM1B FEN1 FENDRR FER FER1L4 FER1L5 FER1L6-AS1 FERD3L FERMT1 FERMT2 FERRY3

Factor: SOX8 (SRY-box transcription factor 8)
